# DNA replication (GO:0006260)

Organism: Danio rerio
Source: FishEnrichr library GO Biological Process 2018
Set type: genes annotated to a Gene Ontology biological process

Genes (25):
top1a pold1 zgc:173742 rfc3 rfc4 rpa1 mcmbp recql4 top1mt tatdn1 ticrr pole2 wdhd1 pif1 top1b kin polq cdt1 rfc5 poln recql5 wrnip1 rpa3 si:dkey-28b4 rfc2
